# GO0004969 histamine receptor activity

Organism: Homo sapiens
Source: miEAA, miRWalk GO mature

microRNAs (5):
hsa-miR-124-3p, hsa-miR-335-5p, hsa-miR-148b-3p, hsa-miR-296-3p, hsa-miR-192-5p
